Organism: Xenopus laevis
Source: Gene Ontology annotations
Aspect: molecular function
Evidence codes: IEA electronic annotation; ISS sequence or structural similarity

Genes annotated directly (4):
- sdha.L: enables, IEA; ISS
- sdha.S: enables, IEA; ISS
- sdhb.L: enables, IEA
- sdhb.S: enables, IEA; ISS

GO term: succinate dehydrogenase (quinone) activity
Catalysis of the reaction: a quinone + succinate = a quinol + fumarate.
Identifier: GO:0008177
Parent terms: is a succinate dehydrogenase activity; is a oxidoreductase activity, acting on the CH-CH group of donors, quinone or related compound as acceptor
